# SkeletalMuscle

Organism: Homo sapiens
Source: Enrichr library Human Gene Atlas
Set type: genes expressed above or below average in a tissue or tissue sample
Resource: http://biogps.org/downloads/

Genes (441):
AAMDC, ABAT, ABCB11, ABCD1, ABHD6, ACSM5, ACTA1, ACTN2, ACTN3, ADAMTS18, ADAMTS2, ADRA1D, AFDN, ALDOA, ALOXE3, ALPG, ALPK3, AMPD1, ANGPT4, ANK1, ANKEF1, ANKRD1, ANKRD2, ANKRD53, AP4S1,
APOBEC2, ARFRP1, ARHGAP42, ARHGEF28, ARK2N, ARMC7, ASB5, ATP2A1, ATP2A2, ATRX, ATXN7L1, B4GALT1, B4GALT4, BAZ1B, BCAP29, BCL6, BEST4, BFSP1, BIN1, BLTP1, BLVRA, BMPR1B, BRCC3, BRS3, BTBD7,
BTNL3, C1orf87, CA12, CACNA1S, CACNB1, CACNB4, CACNG1, CACNG4, CAMSAP1, CARD10, CASQ1, CCDC134, CCL16, CD109, CDH7, CEMP1, CENPO, CFAP58, CHD6, CHRM2, CHRM5, CHRNA4, CIMAP2, CKM, CLCN1,
CLDN9, CLIC5, CLSPN, CMYA5, CNOT4, COL11A2, COL6A5, COL8A1, CPNE7, CPT1A, CRLF2, CROCC, CSF1, CSN2, CYP2D6, CYP3A43, DARS2, DBT, DCBLD1, DCLK2, DDX53, DDX6, DES, DHRS12, DHX34,
DIAPH1, DICER1, DKFZP434G179, DNAH11, DNAJA2, DNAJC28, DNAJC5G, DOP1B, DRC11, DTX2, DTX3, DUSP13B, DUSP26, DYRK1A, EGFLAM, EHMT1, EIF4EBP2, EIF4G2, ELAC1, ELAC2, ELOA, ELOA2, ENO3, ERGIC3, ERV3-2,
EVI5, FAAP24, FAM86B1, FBP2, FEM1A, FGFR2, FGGY, FHL1, FHL3, FLNB, FLNC, FREM2, FREM3, FXR1, GABPB2, GABRQ, GEMIN8, GGA3, GJA8, GLI2, GLMN, GNL3LP1, GOLGA2P5, GOLIM4, GPR101,
GPR4, GPR68, GRIA3, GRIN2B, GRIN3A, H6PD, HABP4, HDX, HFE, HGC6.3, HJV, HMHB1, HNMT, HOXC8, HSPA12A, HTR1D, HTR3B, HTR5A, HYDIN, ICOSLG, IFNA1, IFNB1, IGHG1, IL17RE, IL37,
IL4, INGX, INTS1, INVS, ITGB1, JPH1, KCNC2, KHDRBS2, KIAA1217, KIF13A, KIF1C, KIF25-AS1, KIR3DX1, KLHL40, KLK10, KPRP, KRT76, L3MBTL1, LAMA4, LARGE1, LDB2, LDB3, LILRB5, LIN28A, LINC01565,
LINC02871, LMCD1, LMOD2, LOC100129503, LOC100131298, LOC100134713, LOC100287008, LOC100287600, LOC100287927, LOC100289042, LOC100293559, LOC131873, LOC222070, LOC285423, LOC286434, LOC339745, LOC344657, LOC644052, LOC92249, LRRC20, LRRC3, LZTS1, MAB21L4, MAP2K5, MAP7D3,
MAPK4, MAST2, MB, MDN1, MEGF8, MFAP3L, MIR1-1HG, MIR622, MMP26, MORC1, MPL, MRE11, MSI1, MTA2, MTHFR, MTMR8, MTOR, MUSK, MYBPC1, MYBPC2, MYF6, MYH1, MYH13, MYH2, MYH7,
MYH8, MYL1, MYL11, MYL2, MYLK2, MYNN, MYO1B, MYO7A, MYOM1, MYOT, MYOZ1, NBEAL1, NCR2, NDUFB7, NEB, NEBL, NECAB1, NEK1, NF2, NFIC, NIPAL3, NMT2, NR2C1, NR2E3, NRAP,
NRP2, NXPH1, OCLN, OCSTAMP, OPTN, OR1D2, OR1J1, OR2H1, OR2H2, OR3A1, OR4D5, OTOF, OTOGL, P2RX6, PACS1, PACSIN3, PAFAH1B2, PART1, PAX5, PCDH7, PCNT, PDCD6, PDE4DIP, PDLIM3, PDLIM5,
PDLIM7, PFKFB3, PGM1, PIN1P1, PIWIL2, PKNOX2, PLA2G3, PLAAT2, PMS2P11, PMS2P4, POL1_HUMAN, POLR3B, POLRMT, POPDC3, POU6F2, PPIAL4A, PPP1R3C, PPP4R3C, PQBP1, PRAMEF11, PRDM10, PRDM5, PRDM9, PRKCI, PRLR,
PTGES, PTPRU, PURG, PUS3, PYGM, RAB27B, RAB3IL1, RAD23A, RAPSN, RBMS2, RECQL5, RET, RGS6, RHEB, RIF1, RIMS1, ROS1, RP3-355C18.2, RPL3L, RRAD, RTN2, RUNX1, RYR1, SCAND2P, SCN4A,
SEC23IP, SEC24D, SGCD, SH3BGR, SIM2, SLAMF7, SLC18A1, SLC25A4, SLC26A10P, SLC27A4, SLC28A1, SLC66A1, SLC6A11, SLIT1, SLN, SMAD9, SMC1A, SNRNP70, SNX13, SOCS3, SPATA1, SPTB, SPX, SRPK3, STAC3,
SUPT20H, SYT12, SYT14, TBX10, TCAP, TCP10L3, TEX11, TEX41, TFAP2B, TLK2, TMEM266, TMF1, TMIGD1, TMOD4, TNK1, TNNC2, TNNI1, TNNI2, TNNT1, TNNT3, TNR, TP53INP1, TP73, TPM2, TPM3,
TPT1P8, TRD, TRIM31, TRIM63, TRIP10, TRNT1, TRO, TRPM8, TSFM, TSPAN12, TSPY1, TSR3, TTC21B, TTN, TUBB7P, UBE2B, UBXN2A, UCP3, USP13, VAC14, XRCC4, YBX3, YIPF4, ZBTB17, ZC3H13,
ZFP36L1, ZIC5, ZNF106, ZNF174, ZNF205-AS1, ZNF260, ZNF419, ZNF440, ZNF442, ZNF471, ZNF614, ZNF7, ZNF782, ZNF862, ZSCAN2, ZSWIM5
